Organism: Homo sapiens
Source: Harmonizome dataset TISSUES Curated Tissue Protein Expression Evidence Scores (part 2 of 2)
Set type: tissue
Association: protein-tissue associations by integrating evidence from manual literature curation
Measurement: association by literature curation

Genes, continued:
JPT1, UPF2, SNRPC, DNAH17, SCML2, NPM1, KCNMA1, BCAR3, KRTAP2-3, CRYM, RO60, HAUS8, PDK4, TAF2, MTMR2, EIF5B, ZNF821, MBD1, PPP6R1, DUS2, SLC4A7, SMARCC2, SENP1, CCDC137, RPL23,
HOXC11, USP48, PGM2, ZFHX3, RAB6A, CETN2, MTFP1, CDC5L, WDFY1, PODN, KRT80, VPS29, TMEM41B, RNF139, CHTOP, NAV2, SRC, EXD2, SF3A3, CGN, RPL29, TMLHE, MICALL2, STUB1, BZW1,
LAP3, SERPINB1, TACC3, RSL24D1, SLC25A10, EIF4EBP1, ASL, NFIL3, GAB1, CEP68, ORAI1, KIF3C, DDX10, PPP4R3A, KRT74, ZBTB8A, STAC2, SLC43A2, APBB1IP, PAF1, FOXJ2, IGDCC4, GMNN, PRKCE, PLP1,
GPR162, MARCHF7, PTDSS1, PRSS21, ZRSR2, ZNF691, KPNA3, SHTN1, SPATS2, TXLNG, WRN, PTER, PLTP, CHERP, GFER, SFN, ADCY4, SSR3, CDK13, SNX4, DIP2B, ECT2, AIDA, KIF20A, STIM2,
PPCS, SPIN4, ZNF43, RBBP6, BAG3, ZCRB1, PTGFR, MLST8, SERPING1, DGAT2, RNF113A, SH2D4A, SKA3, SCO1, E4F1, CACNB3, PTPRM, ZC3H14, C2CD2L, ARPC4, UBXN6, NAA50, DOCK1, ACIN1, TNNT2,
CD276, SNAI2, MARK3, PCNT, ZC3HAV1, UPF3B, TANGO6, ZNF852, TOP2B, PRIM2, BCAS3, CLCN7, NPNT, HERC1, NFATC2, SMN2, NFKB1, RNF115, FOXRED1, NUP88, ZNF605, NUSAP1, MTBP, DDX39A, CEP350,
LPIN1, ATP5IF1, ID4, EBAG9, FSAF1, TTL, ZNF579, EVI5, TIMM21, NFASC, GLI4, HS1BP3, CNTROB, AHCTF1, PLK1, GTPBP10, MID1, TMEM126B, TCEA2, SAMHD1, EFCAB5, TTF1, ZNF211, SNRPA1, CHAF1B,
MATR3, POLR2F, GSTK1, AKAP10, MAPKAPK5, ILKAP, ITGB4, ZNF573, ALPP, AP4E1, RPL31, LYST, SERTAD3, SLX4, GNAI2, NEK11, FIGNL1, TRAM1, PDE3A, BCKDHA, TRAK1, CTDP1, NLRP1, LDB3, CYB5R3,
DIS3, LARP4B, MKNK1, LMAN2L, HINT3, SLC25A39, IARS1, POLG2, MCMBP, KHDC4, TSHZ3, STX4, PDLIM7, TECR, GEMIN8, PRMT3, H4C1, XPO7, FADD, PPME1, RPS12, DNER, MPP7, SYNC, XRCC6,
PRR12, RIF1, TNK1, MRPL15, SERINC1, HOOK2, UNK, TIMELESS, ZNF175, MCM3AP, MIB1, GOLGA2, MTA3, ETFBKMT, PIGA, AKT2, MAP3K5, ATF1, ABCF1, NUCKS1, ZNF365, SLIRP, EBP, TK1, SAGE1,
RBM17, KRIT1, ELP1, CAV1, USP8, SLC39A2, ATP1A1, LRRC47, SLFN13, LGTN, MECOM, RGL2, HSBP1, FLAD1, MBOAT7, MGRN1, ZUP1, WDR7, APTX, MAPRE3, PAEP, RILP, TTC1, KLC4, MRPS6,
PRKD2, ORC5, MIR1244-1, MRTO4, ARRDC3, KDM5B, KHDRBS1, MYBBP1A, TFIP11, SYNCRIP, H3C4, SYNE3, ARID2, SCPEP1, ABLIM3, ACOT2, PAXIP1, RNPC3, CWF19L2, NOL3, SMTN, IRF2BP1, POT1, XPO4, ITPKB,
H4C2, CASC3, RALGAPB, SMARCD2, TMEM44, DAB2IP, PCTP, BRCA1, HUWE1, IKZF5, TUFT1, EAPP, EIF2B4, FAM174C, CD27, TAF1C, CDKN1A, KIF11, SF3B1, CAMKK1, SYAP1, H3C12, NLK, CCN4, MYL9,
PTPN2, TRIM9, ARV1, SPEG, BAZ1A, AKAP17A, ESF1, MAST3, ENTR1, HDLBP, SPIN2A, SLC38A2, CA11, SF3B2, ARHGEF9, HMG20B, SLC9A8, CYSRT1, SKA1, SLC35A4, SRRM1, IER3, KCMF1, STK4, MKI67,
TTI1, DENND4A, PIF1, XPO5, NRDC, TNFRSF11A, PHLDA1, SEPTIN2, UBR2, ARHGEF10, PRR7, WFDC1, SLC38A9, ALMS1, PAX6, SARAF, SMNDC1, SSRP1, INTS1, DIAPH1, FHL2, BPIFB1, HOXA3, F11R, HP1BP3,
ZNHIT2, NUS1, POLE, EEF1E1, PTPMT1, GTPBP4, TBC1D9B, SBF1, SUPT6H, MRTFA, ZBED3, ZNF589, PTGER3, TKFC, PAWR, GEMIN7, TINF2, RPL13, ADAM9, RERE, TXNIP, NRIP3, DTX3L, CHMP2B, KRT18,
RAB4A, SLC7A2, SSBP3, PGAM1, CEP250, RAB3GAP1, CENPN, WASHC5, CCZ1, UBE2E1, BIRC2, WBP4, TRMT6, TAOK1, ZNF772, MICAL1, SLMAP, ZNF629, RREB1, ISYNA1, EPB41L4A, ULBP2, C6orf62, ZNF57, CPNE8,
NOL6, MTMR3, SPIRE1, SMC5, PRMT1, NPAS4, DDX46, IWS1, SKP2, FAM13A, SPIRE2, PHF14, LMBRD1, TNS2, AMFR, BCAR1, UBR1, ANK1, GCOM1, P2RY11, RNF25, MADD, HCN2, NOS1AP, EMG1,
PACSIN3, ZNF512, PLA2G3, EPB41L1, HSPA1A, RNF31, DENND1B, MAP7D3, RRN3, XRCC3, UCN2, TFAP2A, POLI, CDCA3, ALG3, ZNF644, STEAP3, RPS5, WEE1, TRMT1, MAPK6, HCST, EAF2, SLF1, KNL1,
ZNF41, NDRG1, B4GALT1, STEAP2, THAP7, TNFRSF12A, CDC37L1, GALNT10, TBC1D12, SMN1, PLEKHF2, PDE4DIP, EEF1A1, NOP16, ATM, FOXC1, MED18, VAMP7, SMC4, KPNA1, STRN, PTRH2, COX15, NTRK1, CCNE1,
C1orf159, CREB5, VASP, MSLN, SREK1, INTS10, RTF1, MACROH2A1, PPHLN1, BAG6, WASL, ING5, FAM76B, TSFM, NEDD4L, KPNA2, SDF2L1, TICRR, FAM111A, EIF4G3, ZC3H12C, BAHD1, MARS1, WWC3, MECP2,
TGIF2, TRIT1, COMMD5, GIT2, RPS6KA2, IPO7, PARK7, DDX39B, ARF1, MTMR1, CEP76, NCOA6, DCAF6, PLEKHA5, OCRL, ASTN2, WDR43, GPKOW, EFHD2, NCOA3, SLC4A8, ESYT1, TRAPPC1, ZMYM4, NUFIP1,
SLC25A13, SLC18A2, LRIF1, CALU, MOCS2, USP16, ZNHIT6, HNRNPA2B1, UBTF, ZNF788P, LPCAT4, SPDL1, FERMT1, BCL9, TMCC1, PDE4A, YTHDC2, CTU1, GMEB1, LLGL2, ZNF395, C9orf78, PFDN4, TRAPPC10, SAFB2,
H3C11, CBX1, KRT1, FTH1, UBQLN1, MIS18A, TLE3, CARHSP1, PSPC1, PEX14, CFL2, FXR2, RANBP6, SIAH1, MED31, PRDM11, TRAF4, MUC1, UTP15, VAT1, MTMR10, D2HGDH, METTL16, MTCL1, FMNL2,
DLG5, ENDOG, UQCRH, AARS1, TNRC18, PTPN1, NDE1, SNX29, COX7A1, ZNF7, TARBP1, USP47, RAB11FIP1, RAB3IP, POMT1, SHROOM1, KLK10, CHRAC1, LSM14B, CELSR3, CBFB, ZBTB41, VPS39, NDUFB4, ZNF655,
ZNF264, LEMD2, CCDC9B, ZNF641, SGPL1, EVPL, NCOA7, STARD3NL, ASS1, MCUB, NDP, TBC1D25, RNF111, MFAP4, ZFHX4, MORC3, TEX264, OSBP, SLBP, CD55, ARID3A, EPHB2, DELE1, FLII, MAP3K21,
FKBP3, TCF20, TMEM245, PA2G4, THAP2, ITGA7, AGAP1, ISL2, AP1S2, CSDE1, DNAJC21, ASB9, CCT5, MCM3, EGLN1, COIL, UTP18, TASOR, NHERF1, CD209, CXADR, PDCL3, SRBD1, PRPF18, EMD,
USP46, CSTF3, MAP2K3, LPP, RC3H1, UHRF1, ICE1, UBQLN4, PPP1R15B, HELZ, STARD7, ANKRD17, LZIC, PSMD2, AGK, TCTN3, DMRT3, POLR1E, SASS6, NFX1, PIBF1, ACAD8, EGLN2, EXO1, GAK,
USP54, FAM8A1, AP1AR, CUL5, LPIN3, TMEM258, EVL, ECI2, NES, L3MBTL1, GATAD2B, DDB2, ANTKMT, PRKAA2, ECPAS, CEP170, RAB30, TBL1XR1, FPGT, EPM2AIP1, MED15, PIMREG, BRPF3, SLC16A3, GPATCH2,
STARD8, NMT1, WDR4, NOTCH1, PFKM, RB1CC1, CHD2, PPP1R11, SYPL2, TFAM, HSPA8, CDC42, CHD6, LRWD1, ELOVL5, DNPH1, CENPF, MKLN1, PKHD1L1, OFD1, CCDC88C, FOXK1, PEPD, LAPTM4B, KPNB1,
RRP15, USF3, ALPG, SRSF6, DTNBP1, H2AX, MARVELD2, DYNC1I2, AP2S1, SNCG, MAFK, UCHL3, ADD3, FCN1, RABGGTB, ZNF768, CDC37, ACAP2, PHKB, RAB22A, JPH2, EGFR, MEAF6, TBK1, PRKRA,
IFRD1, JADE2, JTB, PRPF6, ZC3H18, MMS22L, KCNH6, CPM, DPM1, MBNL2, ABCE1, NUP58, CDS2, EIF4E2, PAPSS1, MARCKS, ORMDL1, NFKBIB, RIMKLB, MGME1, CSN1S1, TIMM17B, SMARCC1, ALS2, USP14,
SLC39A8, CMIP, TAB1, SCYL1, TFDP1, SNRPD2, C1orf52, COX6A1, VPS26B, U2AF2, RBM26, SYNPO, ERRFI1, NUP210, ESCO2, LRCH3, MRPS28, SLC1A5, RPL34, WIZ, OSGEPL1, POM121C, STBD1, MPND, SELENOW,
ARHGEF3, TPI1, MET, NUFIP2, RASAL2, BCCIP, ZNF273, SORBS1, SHB, BUB1, EED, ASF1B, PPIP5K2, RAB10, HDAC1, ARHGAP30, MRPL20, BRD9, LRRC45, CDCA7L, PYM1, CD2AP, RLIM, ZNF292, ERF,
POLR2I, CREB3L2, KRI1, LONP2, WDR44, ASB2, VAV2, NIBAN2, SLC16A1, MSL2, SLC12A8, MAP4, GLA, SEH1L, AHSG, PCNX1, B4GALNT2, AQR, GLG1, SH3YL1, RTTN, CBX8, DHX38, MVB12A, XRCC2,
ICE2, TRMT13, SCAND2P, PGM2L1, POLR3C, CIP2A, RNF19A, CLK3, SYTL4, OTUD3, APPBP2, MIOS, SUPT16H, RNF14, LARP1, MRTFB, FRA10AC1, MRGBP, PTGES3, DDX24, CARD19, GOLIM4, MELTF, RRBP1, PSIP1,
EFR3A, DHX9, SNRPN, LNPK, PPM1G, SF3A1, GGNBP2, FNBP1L, SIPA1L3, PACSIN2, PIH1D1, BABAM2, H4C5, STT3B, TWSG1, MVP, LYAR, SLC39A7, TDP1, AP1M1, ZNF593, FNBP1, TEAD4, RNF114, ZMYND11,
TMEM106C, RFX1, SP4, PER1, INIP, SMARCE1, MTPAP, KYNU, GRAMD4, ABCA7, MDC1, EPS8, PAM, DSP, LIN37, ATP11C, AK6, SP3, UBE2K, PALLD, FLNB, SAMD9L, RDH14, CCNL1, TFAP4,
RPP30, RPL36AL, IPO5, ABHD4, SHKBP1, EDF1, FBL, EXOSC2, ALDOC, MACF1, POGLUT3, RRP8, NYAP2, ZBTB7A, FRMD6, CTTNBP2NL, BET1L, NDUFS8, DPEP2, SSB, IFI16, C2CD5, ATP2C2, SMAD6, TXLNA,
ANKS6, PDLIM1, BMPR1B, MGA, PIK3C2A, COL6A3, RIOK1, PDXK, NUDT11, ACSL5, CCND3, CENPB, PUF60, MACO1, NAGK, SLCO2B1, BAIAP2, RAB8A, WDR13, FUBP3, SRP68, MYBPH, NELFB, GATA5, CREBBP,
ZMYM3, SMAD2, PGAM5, POLD2, P4HTM, SEPSECS, GOLGA5, STXBP1, MAP2K2, APOL2, STARD9, PHAX, SAP30L, PWP2, BASP1, SURF6, DUT, ASPM, FLG2, DCAF7, H3C3, HYKK, SNX2, PRG1, HIP1,
RPN1, YY2, FOXO3, RBFOX2, CEP152, MAP3K1, XPR1, IQGAP1, CAMSAP2, DLGAP4, ZCCHC17, LETMD1, AVL9, NIBAN1, CXCL12, BBS4, AKR1A1, NOP56, TADA3, THBS1, DUSP19, KLHL5, PRRC2C, URI1, PTCD2,
UTRN, FARP2, CNBP, SCNM1, PLEKHG1, TMEM234, CAPZA2, TGOLN2, RAB8B, ABCC10, PAN3, PELP1, SORL1, EYA4, RNF187, CUX1, PITPNC1, HSF1, ZNF24, CAT, DMAP1, PNN, DNTTIP1, DCP2, IFT57,
STAM, ATF2, EPOP, ZNF318, NCBP3, CTNND1, FOXI2, MYLK, BIRC5, ZBTB17, KRT13, UTP3, RAD52, SGO1, NUP133, CHD7, TTC8, CCZ1B, TNFRSF1A, RMP64, RFWD3, ALDOA, GTF2A1, NR3C1, TOP3A,
PPFIBP2, ARHGEF5, CTNNBL1, ALG9, COLEC11, XPO6, CDK20, ZMPSTE24, PLEKHA7, CLK4, RPL27A, LRIG1, H3C8, WIPF2, CNPY3, ZBTB35, CYB5B, THRA, CLIP3, MAP4K4, ARPC1A, CBX4, RETREG2, SHMT2, NELFE,
CCAR1, CARMIL2, DDIT4, RBM34, SMARCA1, APBB2, ZSCAN26, ELL2, S100A16, KIF4A, NSMAF, DAAM1, ANTXR1, KNSTRN, BRD7, RUNX2, HMCES, TPRG1L, ZNF668, TRMT2A, NDUFV3, NAP1L4, EIF4G2, HSPE1, POLR2J2,
JAG1, IQCB1, SLC38A12, LRRC59, ASF1A, INTS12, MYBL2, CENPQ, KRTCAP2, VRK2, ZDHHC8, MIDEAS, MYRIP, ZBTB33, MTDH, H3C10, SUPT7L, INPP1, FLNA, TBPL1, USB1, DCAF4, GTF3C2, ABCC5, CSH2,
ARRB1, LTAP1, TANC2, TSPYL2, TNIK, GTF3C1, RHOT1, TRIP6, ZNF846, PEA15, INSR, XIAP, GLI2, ETV4, ACTBL2, UPK3B, NSL1, HECA, TOR1AIP2, KIF21B, MZF1, SPTBN1, SPIN1, ZNRF2, PBX2,
MTMR14, TOMM70, AIF1L, CEP44, SPATS2L, NEXN, UTP14A, ATAD2, SCAF1, PPARGC1B, LYSMD3, ERCC6L2, DLX4, SUCO, UBE2R2, ALKBH8, MAP2, KIAA1549, MTCL2, TAB2, TCP11L1, MAP2K4, TMEM87B, A4GALT, ANKZF1,
LRRC40, SEC23IP, LZTFL1, FKBP1A, TMEM128, LY96, CDC23, SNAPC5, DOCK9, MIGA1, PHF10, CHAF1A, TPX2, BBX, NEMF, PCSK9, PLEK2, SPACA9, SRP14, TMEM167B, KCTD12, NECTIN2, TGS1, ATP2C1, SH2B1,
PRPF38A, DIS3L2, ATP6V0A2, PPP1R2, TAPT1, MAPK8, CENPE, TSKU, CAV2, TTC7A, AXIN1, NSUN5, MED17, SELENOF, DSG1, CIT, TRIM41, EHD4, OXA1L, WNT10B, HNRNPA1, MSI2, AIMP1, UPF3A, SP100,
NEK4, MBD4, EIF5, DNMBP, GIMAP2, PPP1R3D, RYR1, RIN1, CTNNB1, RPLP2, CALM3, INTS3, DDX41, COPS8, KDELR3, OAT, HAGH, ZFYVE26, TIPARP, DNAAF2, ALPL, MSH2, APPL1, ACSS2, EML4,
HDGFL3, RBBP7, EXOSC3, TMOD1, ERP29, NTAQ1, TP53RK, EEF1G, AMIGO2, ISCU, RAB5A, PKP2, EEA1, PSMC3, RPL7A, BRF2, RGS7BP, SUPT5H, CSNK1D, ATF7IP, PLCXD3, HGS, WSB2, RAD21, SPAG9,
GTF2F2, CAVIN2, DAXX, RSL1D1, CAP1, BCLAF1, HSPA5, BANF1, CES2, DIABLO, SLC27A2, ZDHHC12, GUK1, TRPT1, ZBTB21, FDX1, HDAC11, UBL4A, ADAM33, RPS6KA5, TJP2, UNC13D, RAE1, RGMA, PPP2R3B,
DNAJC8, PPP2CA, ZBTB20, NCKAP1, CDC123, STAT3, SERINC2, CPSF6, ZIC5, CDC16, RPS6KA1, ACAP3, STK38L, RAB31, UTP4, ARHGAP39, SDCBP2, PRKAG1, VEZF1, H4C15, TMEM69, ARMC6, H4C13, VIPAS39, CPSF2,
CDK7, RGL3, COQ8A, CLNS1A, MRPL43, CENPU, COASY, PEAK1, AHNAK, KIF5B, TGFBRAP1, CDK19, LIG1, ZBTB48, DCLRE1A, RARS2, RPL15, DIMT1, SH2D2A, ABITRAM, TBC1D2, PHACTR2, YIF1B, TMEM43, NSRP1,
RACK1, TMEM45B, TPT1, EPC2, RNF34, RANBP3, PDIA6, LPCAT3, MLH1, MDFIC, SPC25, EPS8L1, CUL9, BARD1, CLINT1, CBX6, CIAPIN1, DOCK7, PIK3R4, MAP1LC3A, SLC25A17, RAB3GAP2, DENND2B, DEPP1, PCBP2,
SHARPIN, ASCC3, AK2, IPO13, NAA38, ARHGAP21, C1D, NMI, SNX33, CPNE3, APC, YWHAZ, RAB11B, ATP2B1, LAMTOR5, ATG16L1, LARP1B, SRPK1, TET1, JOSD2, EFNB1, PDE12, POLR1F, SIRT6, NAB1,
ATP6V1E2, SMG9, POC5, H2BC13, CSNK2A1, DDX11L8, UQCRC2, CSNK2B, ARFGAP3, GIMAP6, PCGF2, UBE2J1, CSF2RA, SPARCL1, H4C12, ATF6, EHD1, ST13, NCK1, PPRC1, NFAT5, OSBPL9, SEPTIN7, POLR3A, SACK1D,
IPO11, ATG9A, CRTC2, ERLIN1, CARD14, HELLS, DBNL, KIF21A, ZSCAN29, RIPK2, RPS19, TRAPPC12, TAOK2, SPAG5, MAPKAP1, H3C1, AFAP1L1, STAU2, CLN6, FOXI1, NADK, AHNAK2, NBPF10, AHDC1, PKN1,
RBM14, RYBP, UTP11, ATF4, ZFYVE16, ECE1, ZNF707, CPEB4, EXOSC10, CLK2, HEXIM2, NF2, ABCF3, ZFYVE19, ERO1A, RPS7, FRMD8, EIF2AK1, GET3, NAA10, PPP4R4, RABEP1, GNL3, LIFR, CDK11A,
LRRC57, MED8, TFRC, DR1, CMBL, LIMA1, NUMA1, FSCN1, GTF2IRD2, TMCO1, RAD18, ELMO2, VAMP4, ZNF397, CSNK1G2, PPP1R16A, FAM114A1, MTFR2, SH3RF1, MSH4, GIGYF1, ATR, SMARCAD1, NELFA, DMTN,
KATNIP, HACD3, LBH, CBL, ULK1, RNPS1, C19orf47, UVRAG, CD83, ABI3BP, KRAS, ZBTB3, NOC3L, NF1, GPRC5A, TSC2, HAUS3, SLC30A9, TRIP4, LZTS2, DNAJC17, SERPINB7, ARFIP1, SLC46A3, NUP153,
GAB2, MICALL1, HACD1, OCIAD1, DNM1L, FBLL1, ITGB1BP1, PIK3C2B, MPLKIP, CTPS1, ARHGAP12, UBE4B, SUPV3L1, PAK2, GPATCH1, HSP90AB2P, OGFR, RBM19, TCEAL3, ITIH1, SQSTM1, ASCC2, STRBP, GLCCI1, RPRM,
CDKN1B, ZCCHC7, SUMO1, DAGLB, RPL37, PSMF1, FNIP2, AFG2B, DHRS3, UNC93B1, TMEM174, NEK9, COMMD4, CCDC80, TNS4, GDF10, ZNF224, ELP2, TNRC6B, APEX2, SH3BP5, DBR1, PPAN-P2RY11, WTAP, POU2F1,
SNTB2, MYO1E, NDUFAF7, SEC24B, MDK, CASP4, NRN1, SLC19A1, CILK1, TSC22D4, SLC35D1, SACK1G, ATRIP, PRMT7, EIF3J, GNPDA2, SYDE1, EIF3B, NAV1, MAPT, SPOP, EIF4A3, NEMP1, BRWD1, SMARCAL1,
SCGB2A1, FAAP24, TPD52, E2F2, STK38, RETREG3, NT5C, FNDC4, CFAP70, NSA2, CHCHD6, ADAM32, PFKFB2, HMBOX1, HMGN1, MKNK2, PCSK1N, ORC1, BRAT1, SRSF7, ACTG2, KMT2B, ZNF106, TP73, MYH10,
HYCC1, UBA2, ZDHHC1, CABLES1, SRSF2, MITF, AGAP3, RAPH1, MAN2C1, INO80B, GALE, TMEM196, LAMTOR1, RUSC1, BCR, NOP53, ANLN, COG7, MSL1, TPD52L2, NOP58, SEC62, G3BP1, TAF12, MAPK14,
ZSCAN16, PREB, ZFP1, AHCYL2, CRIM1, DDX5, SPCS2, AMER1, MYNN, BRS3, NCDN, EIF4H, MEF2A, RUBCN, TIMM8A, CTC1, ACSL3, TOM1L2, RAB24, RABGAP1L, FIP1L1, CMTR1, GNAS, PHKA1, BUB3,
CEP97, AKAP6, IFT20, RPS6KB1, SLC35E1, ERC1, LMTK2, FMNL3, GNB2, SCLY, INTS5, WDR62, BRD4, SEMA4B, CHST15, HSPB1, NGDN, POLR1G, GAS6, SLC36A1, ZNF598, CCDC25, FTSJ1, CIC, MED19,
ABCA2, SOD2, MTOR, BRIX1, COPB2, TRIM48, ZNF618, CHMP4B, TBP, TOMM34, RAP1GAP, RBX1, MPHOSPH6, MTHFD1L, SLC35F2, HIRA, CAMK2B, BRD3, GCN1, PCIF1, CREB1, YWHAG, AP1S1, KCNN2, SREK1IP1,
FNDC3A, ZNF345, GPN2, ACAD11, MIGA2, GKAP1, ALDH3A1, ELK1, TARDBP, PSMD4, RBBP8, CMTM6, CHMP4A, RECQL5, OTOP3, MARK1, AGFG1, WASHC2C, SEC23A, MYO1D, POLR2C, SSH3, BANP, KDM4A, LRSAM1,
HGSNAT, H4C9, FTO, POLE4, TXNL4B, MICOS10, EMCN, PPID, TAB3, MAGEA1, ZNF614, DBI, THEMIS2, NSD1, NAA25, GINS4, HSD3B7, KSR1, RER1, ADGRG6, STIP1, MSTO1, ELP3, TEAD3, MAP2K5,
NSFL1C, RIMS1, TBXA2R, TRMT1L, RRM2, RALGAPA1, HOXD4, MLLT10, ZBED1, GAPVD1, SMPD4, AIFM1, EIF4B, ACO2, DOCK4, RRP9, KCNMB1, ISM2, FAM241B, DTD1, ESS2, NUDC, VDAC1, AFF4, DDX56,
MYO1C, VWA5B1, EPHB4, BACH1, EXOC4, NOL7, OBSL1, MALT1, PRKAR2A, UFL1, GOLM2, PGRMC2, PHLDA2, ZC2HC1A, PUM3, EIF2AK4, JUN, GSTCD, IFT43, SLC29A1, SYNJ1, YBX1, LRRC8D, POP5, DNM2,
RPS6KB2, ZNF319, ZNF428, LUZP1, APOBEC3D, GANAB, CIZ1, ZNF84, DCTPP1, TONSL, MRPL3, GPN1, ATG10, GRPEL1, TAF9B, GSDMD, STX10, TNFRSF10B, CUL7, SNX1, ZBTB11, SSH2, SUFU, ESPL1, RBBP5,
PRPF31, RRS1, PALMD, ASXL2, SAC3D1, MTFR1, ZNF667, PRRC2B, NLN, PTPRA, C18orf54, ITGB3BP, BAGE3, GNB4, S100A11, THRAP3, MCTP2, CERS2, LEMD3, DCAF5, RGS10, CDK18, MAPKAPK2, RMI1, SLC35A5,
STIM1, TFE3, MAP7D1, PBK, POLM, RPL30, NRBP1, SPTAN1, CPSF1, MYO18B, CPSF3, RPL10A, ARL6IP6, LY75, ZFP36, CDC42BPA, SIN3B, SUPT3H, CDKL5, LPIN2, RTN3, CDKAL1, CCNA2, RPL22L1, PARP4,
SERBP1, KIF1C, BPTF, RAPGEF2, C2CD3, PCLAF, TBCCD1, TARS1, ACBD5, STK3, AGPS, DNAJA2, SALL4, RPL3, RNF126, OTUB1, AFG2A, POP1, LY6K, ADCY8, JMJD6, IDH3B, KCNK5, NUP42, TROAP,
MAP1S, UNG, RPGRIP1L, DDX31, PMS2, POLR2D, BAZ1B, TAOK3, FGD5, ZGPAT, CAMSAP1, RICTOR, RAB34, WDR11, ANKRD13D, ROCK2, MON2, PGM5, NAA15, PAFAH1B1, TOB1, TMTC3, MYO10, INTS8, STAT5A,
PHF23, PGS1, HEXD, MARF1, PARP10, RBMXL1, CASP8AP2, KRT8, PSMA2, NET1, TNFRSF10A, HEATR1, EIF4ENIF1, PLEKHA1, TELO2, TIPIN, TNS3, PDZD8, ZC2HC1C, KIAA1217, MX1, ARNT2, DHX16, TSR3, CCNYL1,
ACTG1, GPATCH4, HSPA1B, LSM14A, REPIN1, CTR9, ARPP19, SFI1, USP10, SLC25A6, API5, C1orf198, PDE3B, TSC22D2, CCDC125, CLDN12, RRAS2, STXBP4, FAAP100, IL17RA, DDX59, RPA1, AKR7A2, NSD2, DKC1,
SUGT1, USP36, FBXW9, TIGD1, HNRNPU, TSEN54, SYDE2, REXO1, ZCCHC8, FNTA, SCFD1, STRA6, MRPS11, ZFP36L2, TRAPPC11, SORBS2, LRBA, MAPK4, PPA1, PATL1, SUV39H2, ADCY9, CLSPN, PPIA, LATS1,
SHCBP1, MUC21, WASHC4, CTDSPL2, PARP1, GBP1, MEF2D, SPECC1L, CLN8, MRE11, DHTKD1, COPE, XRN2, ARL6IP4, PRELID3B, RLF, INO80, LPAR6, ETS1, ANK3, GSTO1, ALDH18A1, VPS53, NEDD1, SLC7A5P2,
CLMN, DBP, VCPIP1, SIRT1, TMEM209, TRAPPC9, TBC1D22B, CENPC, STK10, ZCWPW1, PRKD3, PRP4K, AMMECR1, DCAF1, MFAP1, DNAJC6, IVNS1ABP, PAPOLA, MOV10, TNFSF12, EHHADH, MED13L, PPP1R37, CPNE5, MELK,
TXNDC9, SRSF5, JPH1, AZI2, IRS2, FH, ADAMTS6, ANAPC2, ZNF281, MCM4, PHF19, MED1, RANGAP1, STAT6, GADD45GIP1, SLC12A2, CHUK, SALL2, ABCC1, SOS1, XAF1, UTP6, VPS8, NIPAL3, CDYL,
SSBP1, SH3RF3, CDC25C, MAP3K11, PLCB3, RPL6, TPD52L1, PTPN9, MACIR, MPP1, SLC30A1, GLYR1, ESRRA, THAP8, CDC20, FLVCR1, R3HDM1, CREB3L4, MIEF1, CUL2, XRCC4, ZZZ3, ENY2, ALDH16A1, STK26,
HDGF, CLPB, AUP1, ZNF367, RPL26, ANXA6, NOA1, GALR3, TOMM20, RCN1, MED14, RBM8A, DOCK6, NDUFB9, HM13, HSPD1, RAI14, CIRSR, FYRD1, CDC27, DDX52, CANX, ZBTB45, SETD2, OSBPL1A,
UBE2M, ABCB1, TTYH3, MICU2, TANK, CTCF, KANSL3, TRIM47, NR2C2, ALPK1, ATP5PD, NUP37, LRFN4, HSP90B1, REEP3, ST7L, JAGN1, PDCD11, N4BP1, PPP1R18, NOLC1, PDCL, ZRANB2, DPP10, KIAA0319L,
DENND5B, TSC22D3, DOCK11, CYBRD1, RYR2, SPAG1, VPS26A, GATAD1, WDR26, NR4A1, SLC25A16, SNU13, SFMBT1, LAS1L, KTI12, NUDT16, TP53BP1, CNNM3, ABLIM1, RCC2, IL1RAP, SAE1, OLFML2B, EIF3E, LCK,
RPP25, ARAP3, EBNA1BP2, COLGALT1, YRDC, RPAP2, COA8, CCNB1, COQ9, PDPR, THOC2, NRGN, LEO1, RAB32, OTUD7B, ARHGAP5, YEATS2, RPL28, RABEPK, RRAGC, FERMT2, CCDC90B, SPPL3, LIMD1, HNRNPH1,
MAMLD1, SFT2D2, SUMO2, WLS, FAM120A, QSOX2, FBLIM1, POLA2, RGPD6, SRSF3, TMEM9B, PACC1, GPR160, SLC35B3, RUNX1T1, RPL41, PARN, ZC3H15, HDAC8, RSPO1, NFKB2, APBB1, CPT2, ZFAND6, SMARCD3,
PLA2G4A, KIF3B, ZNF440, TMEM135, PLAA, PIR, MRGPRF, HAX1, UBE3B, BARX1, UBXN1, ARMC7, ARHGEF7, DLGAP5, TMEM63B, TXNRD2, MYL6, RHNO1, PLEKHA3, CELSR1, AGTPBP1, ASCC1, SCAF11, TMEM94, SAP130,
ERMP1, ZNF660, ATG101, TMX2, AVEN, CDC73, ARID4B, CA9, ELFN2, TNFRSF14, DHRS4, PSMD1, HRAS, PURB, AQP1, PDLIM5, KIF1B, RNF169, STAG2, PALM, NTHL1, CALM2, GPBP1L1, TBCD, CPD,
PODXL, ROBO1, H3-4, KPNA5, TFDP2, MIPEP, RIPK3, DCTD, ZNF493, SH2D3A, ZNF358, INTS6, CRTC3, CCNO, GTF2B, ARL17B, ARMC10, ZNF585B, CASQ2, CCDC50, EIF2AK2, TCERG1, VRK1, PMAIP1, IGF2BP3,
ABCB9, KCNJ14, CFTR, NFXL1, NPAT, KREMEN2, GMIP, BZW2, AVIL, MCM9, CHAMP1, DDR2, DAP, AFF1, TSLIG2, MYH9, KPNA6, HLTF, CHD8, CLASP1, GABPB2, DNAJC13, SMC1A, EXOSC9, USP11,
MEPCE, RSF1, DYRK3, NKAP, PLD2, PPP6R2, HJURP, RBM23, SNAPC4, CLCN2, JADE3, PTAFR, HARS2, WDTC1, RANBP9, STK24, MED23, PPIP5K1, PNPLA4, TRRAP, TBC1D22A, GTF2E1, ETAA1, USP43, POLA1,
EIF3F, IFT172, DCLRE1C, RNF168, MGLL, GCC1, MYCBP2, IRAK4, DUSP4, MXRA7, ATP2A2, EPHX1, ARFGAP2, DRC3, TRIP12, TOX4, IRF2BPL, BUD23, FAM110B, PRKAA1, PRR11, CDK12, CSNK1G3, TJP1, MYO9A,
TMEM127, ALKBH5, POLR1A, TCOF1, PARVB, PRRX2, SH3D19, TP53BP2, PRSS23, ETV3, PARD6A, CDH10, STK17A, ZNF473, ARAP1, NECAP2, PRRG1, TAF6, SP1, NUP98, FASTKD5, OSBPL5, MAP2K1, TCF7L2, ZNF276,
BRF1, ATL2, NABP1, IPCEF1, CAMK1D, ALYREF, ILF3, CD59, BTBD6, AAAS, MEIS1, SRRM2, SRF, KALRN, MED30, WDR75, KIFAP3, TRIM28, MATK, MZT2B, DDX20, PUS10, PRPF38B, RPS8, HERC2,
SYNM, COL1A2, BUB1B, SNTA1, IFIT3, STK33, NBEAL2, ESYT2, NOSIP, GIT1, LCOR, GTF2IRD1, ERMAP, PITX2, JUND, STARD13, PRPF40A, BET1, NOL9, ZNF174, BEX2, SORT1, ANKRD11, RGPD8, UNC119B,
RPL4, WNK1, PNPLA2, SF1, RNF7, TRPM7, TJP3, CENPM, ARNT, SOX5, ATAD1, LIMS2, CNOT3, STAMBPL1, ASPHD1, PARVA, CCDC9, BMS1, PLEKHH2, RUFY2, C1orf35, NDC80, CD33, LRRFIP1, ZNF627,
ZNF830, COPS3, GIGYF2, TRPV5, ARHGEF40, TGFBR2, PATZ1, L3MBTL2, AASDHPPT, PRKG1, CCDC88A, CYLD, HMGN5, TECPR1, RHOD, ATP6V1H, SNORA25, MIS18BP1, FZR1, NUDT22, RBM10, IFNAR2, KIDINS220, PATJ, RASSF8,
PAFAH1B3, PPFIBP1, ASAP1, EEF2, DNAJC1, TMEM18, ENOSF1, RBM48, ACAA2, PDCD5, RBM3, ENAH, HLA-DRB1, H2BC12, POLD1, ZNF30, SMU1, LUC7L3, UBN2, TPPP, LASP1, ZNF606, INTS7, SRFBP1, NAF1,
GCFC2, TMEM175, CUX2, WDHD1, IRAK1, RRP1B, IBTK, CLUH, CHD9, RANBP2, UBAP2L, FOXA1, TMPRSS11B, KCNN4, PHF8, MPV17L, RPUSD2, NRBF2, TPGS2, DMBX1, ANAPC4, ZSCAN22, SPICE1, HNRNPK, HMOX1,
ASXL1, USP42, LRP10, YIPF5, CC2D2A, RBM12B, CCNT1, UBN1, H1-5, PGBD5, DDO, FOXP4, TRAPPC8, MINK1, STK11IP, C14orf93, THAP6, SUCLG2, BLTP3A, KRTAP3-2, CCNK, ARGLU1, GRK6, B4GALT2, VARS2,
VPS13A, DCTN2, ABL2, CCAR2, PKMYT1, ATG2B, TNK2, PDE4D, ZC3H7A, TNRC6A, ASAP2, IFIH1, ZBED5, FNIP1, RC3H2, CCDC86, ADGRF5, FAM193B, IRAG1, HYPK, TOM1L1, STAT1, PTDSS2, MTSS2, BAG1,
EMILIN1, TMED4, FBXO9, GAL, FLYWCH1, VAPB, VPS4B, RAB11A, PPP1R10, SART1, MIF, SSH1, ADNP, UCK2, IKBKB, BSG, HHEX, EEF1B2, ATG5, USP19, SLC16A6, SSBP4, GORASP1, THOC1, TMED7,
PRPF8, INTS4, CEP295, PLEC, CTNNAL1, ZNF747, PICALM, MAT2A, TXN, TPMT, FSBP, ITM2C, OIP5

Gene set: uterus
An organ of the female mammal for containing and usually for nourishing the young during development previous to birth. (BRENDA Tissue and Enzyme Source Ontology, BTO_0001424)
